Organism: Homo sapiens
Source: Harmonizome dataset COMPARTMENTS Text-mining Protein Localization Evidence Scores
Set type: cellular component
Association: protein-cellular component associations from automated text-mining of biomedical literature
Measurement: association by text-mining

Genes (145):
CDK9, CCNT1, HEXIM1, BRD4, TAT, NSMF, AFF4, CCNT2, LARP7, HEXIM2, CCNK, JAG2, CDK7, SUPT5H, MEPCE, ELL2, ELL, AFF1, MLLT1, AFF3, TAF7, ZNF512, CDK8, BRD2, SUPT4H1,
GTF2H4, SUPT6H, DOT1L, CDK12, POLR2A, BICRA, MLLT3, CIITA, H3-3A, H3-3B, KAT2B, H3-7, HMGA1, PPP1R10P1, BCL11B, MED26, AFF2, CD4, ELL3, PPM1A, RNF20, BRDT, HSPA4, NSD3, SNW1,
TOX3, IWS1, H2BC18, H2BC26, H2BC9, H2BC5, H2BC4, H2BC7, H2BC1, ASH1L, MDFI, H4C14, H4C12, H4C15, H4C11, H4C2, H4C4, H4C1, H4C6, H4C8, H4C9, H4C5, H4C3, H4C13, H4C16,
AIRE, HIC2, CDC37, BRD3, PRDM14, CAMK1D, SETD2, SKP2, GRN, RNGTT, DEFA1B, GTF2F1, TEF, DEFA1, CSTF1, SSU72, SP3, RUNX1, LMO2, PPM1B, CDK4, NELFA, GTF2B, SKI, CDK2,
FBXO11, RELA, CDK13, RBM23, ILF3, EEF1G, PPP1R10, JMJD6, TBP, SMYD3, PCF11, MC5R, NPM1, PPM1G, MYOD1, HNRNPDL, KMT5C, WDR82, CBX8, RPS6KA5, HIPK3, HNRNPC, HSF1, FOS, HTATIP2,
APOBEC3C, APEX1, BCOR, NSD2, TP53, KMT2A, MED23, NUTM1, PCLAF, SETD1A, WRNIP1, FOXC2, ELP3, NUP133, CCNC, PYCR1, SLK, MATK, POLI, BRCA1

Set: positive transcription elongation factor complex b
A transcription elongation factor complex that facilitates the transition from abortive to productive elongation by phosphorylating the CTD domain of the large subunit of DNA-directed RNA polymerase II, holoenzyme. Contains cyclin T and a cyclin-dependent protein kinase catalytic subunit. (Gene Ontology, GO_0008024)
